G79286RS
Homo sapiens, Harmonizome dataset GlyGen Glycosylated Proteins

Link: https://glygen.org/glycan/G79286RS
Set type: glycan
Association: protein-ligand (chemical) associations curated from protein association studies
Measurement: association by literature curation

Genes (20):
MRC1, TIMP1, PTK7, PIGR, CD63, LAMP2, TNC, CD24, PRELP, SLC3A2, LAMP1, ITGB1, AZGP1, KNG1, ALCAM, HP, LTF, CLU, BTN1A1, PSAP
